# protein N-linked glycosylation

Organism: Canis lupus familiaris
Source: Gene Ontology annotations
Aspect: biological process
Evidence codes: IBA biological aspect of ancestor; IDA direct assay; IEA electronic annotation; ISS sequence or structural similarity

A protein glycosylation process in which a carbohydrate or carbohydrate derivative unit is added to a protein via the N4 atom of an asparagine residue.

Genes annotated directly (7):
- TUSC3 (tumor suppressor candidate 3): involved in, IDA PMID:12887896; IEA
- STT3A (STT3 oligosaccharyltransferase complex catalytic subunit A): involved in, IDA PMID:12887896; IBA; IEA
- DDOST (dolichyl-diphosphooligosaccharide--protein glycosyltransferase non-catalytic subunit): involved in, IEA; IBA
- RPN2 (ribophorin II): involved in, IEA; IBA
- FUT8 (fucosyltransferase 8): involved in, IBA; IEA; ISS
- STT3B (STT3 oligosaccharyltransferase complex catalytic subunit B): involved in, IDA PMID:12887896; IBA; IEA
- FUT9 (fucosyltransferase 9): involved in, ISS; IEA

Genes annotated directly: involved in, IEA (21):
- TMEM258 (transmembrane protein 258)
- GFPT1 (glutamine--fructose-6-phosphate transaminase 1)
- DPAGT1 (dolichyl-phosphate N-acetylglucosaminephosphotransferase 1)
- ALG6 (ALG6 alpha-1,3-glucosyltransferase)
- GFPT2 (glutamine-fructose-6-phosphate transaminase 2)
- GORAB (golgin, RAB6 interacting)
- UBE2J1 (ubiquitin conjugating enzyme E2 J1)
- LOC119868947 (transmembrane protein 258-like)
- ALG8 (ALG8 alpha-1,3-glucosyltransferase)
- LOC119872320 (transmembrane protein 258-like)
- RFT1 (RFT1 homolog)
- ALG11 (ALG11 alpha-1,2-mannosyltransferase)
- DERL3 (derlin 3)
- MGAT4D (MGAT4 family member D)
- PMM1 (phosphomannomutase 1)
- ALG3 (ALG3 alpha-1,3- mannosyltransferase)
- ST3GAL4 (ST3 beta-galactoside alpha-2,3-sialyltransferase 4)
- A0A8I3MG14
- ALG5 (ALG5 dolichyl-phosphate beta-glucosyltransferase)
- MGAT4A (alpha-1,3-mannosyl-glycoprotein 4-beta-N-acetylglucosaminyltransferase A)
- B4GALT1 (beta-1,4-galactosyltransferase 1)

Genes annotated directly: involved in, IBA; IEA (19):
- MGAT5B (alpha-1,6-mannosylglycoprotein 6-beta-N-acetylglucosaminyltransferase B)
- MGAT4B (alpha-1,3-mannosyl-glycoprotein 4-beta-N-acetylglucosaminyltransferase B)
- MGAT2 (alpha-1,6-mannosyl-glycoprotein 2-beta-N-acetylglucosaminyltransferase)
- MGAT4E (MGAT4 family member E)
- DAD1 (defender against cell death 1)
- MGAT5 (alpha-1,6-mannosylglycoprotein 6-beta-N-acetylglucosaminyltransferase)
- MGAT4C (MGAT4 family member C)
- RPN1 (ribophorin I)
- ALG10 (ALG10 alpha-1,2-glucosyltransferase)
- MAGT1 (magnesium transporter 1)
- ALG9 (ALG9 alpha-1,2-mannosyltransferase)
- LOC100682872 (alpha-1,6-mannosyl-glycoprotein 4-beta-N-acetylglucosaminyltransferase-like)
- DOLPP1 (dolichyldiphosphatase 1)
- KRTCAP2 (keratinocyte associated protein 2)
- PMM2 (phosphomannomutase 2)
- MOGS (mannosyl-oligosaccharide glucosidase)
- MGAT4F (MGAT4 family member F)
- ALG12 (ALG12 alpha-1,6-mannosyltransferase)
- ST6GAL1 (ST6 beta-galactoside alpha-2,6-sialyltransferase 1)

Genes annotated directly: involved in, IBA (11):
LOC100684247, LOC100683242, ENTPD6, GNPTAB, OST4, A0A8I3RS29, ENTPD5, UGGT2, OSTC, UGGT1, LOC100684456

Further genes annotated to more specific terms (23):
A0A8I3PHR6, ALG14, ALG2, DPM1, DPM2, ENGASE, GANAB, GANC, MAN1C1, MAN2A1, MAN2A2, MPDU1, NUS1, POFUT3, POFUT4, PRKCSH, SRD5A3, ST8SIA1, ST8SIA2, ST8SIA3, ST8SIA4, ST8SIA5, ST8SIA6

Identifier: GO:0006487
Synonyms: protein amino acid N-linked glycosylation
Parent terms: is a glycoprotein biosynthetic process
Child terms with annotated genes: dolichol-linked oligosaccharide biosynthetic process (17); N-glycan processing (17); protein post-translational transfer of dolichol-linked oligosaccharide (1); protein co-translational transfer of dolichol-linked oligosaccharide (2)
